Organism: Mus musculus
Source: Mouse Genome Informatics, Mammalian Phenotype annotations of single-gene genotypes

Genes whose perturbation gives this phenotype (1):
- Dsg3 (desmoglein 3): Dsg3<sqk>/Dsg3<sqk> PMID:25542773

Phenotype: absent suprabasal layer
absence of the suprabasal layer of the skin
Identifier: MP:0001234
Synonyms: absence of suprabasal layer
Parent terms: is a abnormal epidermis suprabasal layer morphology
